Organism: Homo sapiens
Source: ChEA3, GTEx co-expression library
Content: the 300 genes whose expression follows the factor's most closely across GTEx samples

Co-expressed genes (300):
SLC8A2 ADAM11 GALNT9 SRRM4 SLC6A7 GABRD KCNC1 NRXN2 IGSF21 CDH22 CA10 GRM1 KCNK9 AMER3 RTN4R NPTX1 MMP24 SH3GL2 DISP2 RBFOX3 ELAVL3 TMEM151B CAMKK2 TRIM67 TMEM145
ZIC5 CACNG2 RNF112 STXBP1 SHF STXBP5L DIRAS2 ABCG4 TMEM178A EN2 ENO2 TMEM266 ZIC2 PPFIA4 SYNGR1 IQSEC3 AKAIN1 IGLON5 SRRM3 SPTBN4 PAX6 STX1B TMEM132E CACNA1A GRIK2
NEUROD1 ADAM22 MYT1 ZIC4 ATP6V1G2 PRR35 PAK5 ZFYVE28 CBLN1 PRRT2 RIMS1 KIAA0513 CLVS2 BARHL2 XKR7 CCDC177 UNCX GRIN2C ZBTB18 CKMT1B RHBDL1 FGF17 MICAL2 SRGAP3 TRIM9
DGCR5 MEGF11 GPR162 VSX1 GRM4 CNPY1 TLX3 CBLN3 BSN ZIC3 RIT2 BARHL1 TIAM1 KCNAB3 KCNA1 GPR137C SCN2A NREP OPCML PCLO GRIA4 ZIC1 PTPRR ALS2 RASGRF1
SLC12A5 KCTD2 MTCL1 UBAP1L MIR124-1HG LINC02054 KLC2 CCDC175 MTCL2 CDH18 CHN2 KCND2 ACAP3 SNAP25 TUBB4A WSCD2 CPLX2 GABRA6 SAMD14 MADD STRC TFAP2E CDH10 RGS11 SLC35F4
TRIM3 LZTS3 YPEL4 PCDHGC4 MAPK8IP3 MCF2L CAMK4 TRIM46 FSTL5 HTR5A DNM1 MAST1 ATP2B2 FAM241B SYT4 CALN1 ADD2 CRTC1 GOLGA7B KCNJ3 BRICD5 RASGEF1C ETV1 FAM131B CARMIL3
HPCAL1 SHISA8 CRTAM PCDHA8 KCNT1 CADM3 NRXN3 B4GALNT1 SBK1 SYT2 PKD1 FAM131C DAB2IP SNAP91 SV2B APBA2 PPIP5K1 PCDHA5 GABRB2 C14orf132 TMC2 CPNE9 PSD3 OR1F1 SCRT2
VPS53 CAMK2B PPM1H ZP2 FAT2 CNKSR2 OIP5-AS1 NOS1AP UNC80 PLK5 CLSTN1 UNC5A KRTAP5-AS1 AP3B2 GPR83 NDRG3 FGF3 ZNF382 ADGRL1 LINC02552 KCNK1 RAB15 RAB26 NMNAT2 GACAT2
LINC02693 FBXO44 VAX2 PHEX-AS1 PVALEF KLC1 CACNA1B MAPK8IP2 ARK2C ANK3 LINC02010 SKOR1 BRSK2 RAB37 IGDCC3 VWC2 SPTAN1 PPP2R5B CELSR3 PRRT1 CCNP BEND6 PDZD7 BTBD3 LINC00304
BEGAIN HECTD4 NDRG4 ATP2B3 NDUFA6-DT CERS5 ACTL6B MAGEE2 OTX2 APBB1 FGF9 ZNF521 PKIB RELN CLSTN3 TMEM229B TNFRSF25 KLHL3 KCNJ9 AJM1 SYT12 MDGA1 SYT3 POLR3F MAB21L1
L1CAM C20orf204 ZNF702P SPHKAP PURG TRPM3 KCTD8 GPR158 NTM GPRIN1 GRIPAP1 GABRA1 SPOCK2 ADCY1 PCNX2 RTN1 RIPPLY2 AAK1 TLE2 DAB1 LCN8 CNTN6 PHYHIP PCDHA11 CXXC5
MAP3K12 STMN2 ZNF30 ARHGEF33 SNCB KCNA2 KCTD6 GNG13 GALNT13 GLCE TTC9B CHD7 PRKCZ-AS1 LINC01772 PRKCZ PLEKHD1 MORN1 CACNB4 KIAA0087 AGAP2 DNM3 PRR36 SLC17A7 POLB KCNQ2

Transcription factor: NEUROD2 (neuronal differentiation 2)
